Organism: Bos taurus
Source: Gene Ontology annotations
Aspect: biological process
Evidence codes: IBA biological aspect of ancestor; IEA electronic annotation

Genes annotated directly (1):
- TREH (trehalase): involved in, IBA; IEA

GO term: trehalose catabolic process
The chemical reactions and pathways resulting in the breakdown of trehalose, a disaccharide that consists of two molecules of glucose and is isomeric with sucrose.
Identifier: GO:0005993
Synonyms: mycose catabolic process; mycose catabolism; mykose catabolic process; mykose catabolism; trehalose breakdown; trehalose catabolism
Parent terms: is a trehalose metabolic process; is a disaccharide catabolic process
